# GO0030183 b cell differentiation

Organism: Rattus norvegicus
Source: miEAA, miRWalk GO mature

microRNAs (4):
- rno-miR-1-3p
- rno-miR-16-5p
- rno-miR-127-3p
- rno-miR-15b-5p
